Organism: Mus musculus
Source: MSigDB 2026.2.Mm, Mammalian Phenotype Ontology

Members (15):
- Pax9 (paired box 9)
- Eda (ectodysplasin-A)
- Wnt10a (WNT family member 10A)
- Lrp6 (low density lipoprotein receptor-related protein 6)
- Nkx2-3 (NK2 homeobox 3)
- Edar (ectodysplasin-A receptor)
- Bmp7 (bone morphogenetic protein 7)
- Lef1 (lymphoid enhancer binding factor 1)
- Dmp1 (dentin matrix protein 1)
- Traf6 (TNF receptor-associated factor 6)
- Ascl5 (achaete-scute family bHLH transcription factor 5)
- Src (src proto-oncogene, non-receptor tyrosine kinase)
- Edaradd (EDAR associated via death domain)
- Fgfr2 (fibroblast growth factor receptor 2)
- Msx1 (msh homeobox 1)

Set: MP_DECREASED_MOLAR_NUMBER
reduction in the number of the most posterior teeth located on either side of the jaw, and characterized by a large crown and broad chewing surface
Exact source: MP:0006400
